Organism: Homo sapiens
Source: CellMarker 2.0
Tissue: Skin
Condition: Langerhans cell histiocytosis

Marker genes (2):
- CLEC4C (C-type lectin domain family 4 member C): experiment (PMID 34132762)
- NRP1 (neuropilin 1): experiment (PMID 34132762)

Cell type: Plasmacytoid dendritic cell(pDC), Skin, Langerhans cell histiocytosis
Cell Ontology: CL:0000784
Papers: Transcriptomic landscape of circulating mononuclear phagocytes in Langerhans cell histiocytosis at the single-cell level. Blood 2021 (PMID 34132762)
